# intracellular cobalt ion homeostasis

Organism: Saccharomyces cerevisiae S288C
Source: Gene Ontology annotations
Aspect: biological process
Evidence codes: IGI genetic interaction

A homeostatic process involved in the maintenance of a steady state level of cobalt (Co2+) ions within a cell.

Genes annotated directly (1):
- SMF2 (divalent metal ion transporter SMF2): involved in, IGI with BSD2 PMID:9115231

Identifier: GO:0006877
Synonyms: cellular cobalt ion homeostasis
Parent terms: is a intracellular monoatomic cation homeostasis; is a inorganic ion homeostasis
